Organism: Schizosaccharomyces pombe
Source: Gene Ontology annotations
Aspect: biological process
Evidence codes: IBA biological aspect of ancestor; IEA electronic annotation; ISO sequence orthology

Genes annotated directly (4):
- ria1 (GTPase Ria1): involved in, IBA; IEA
- sdo1 (SBDS family ribosome maturation protein Sdo1): involved in, IEA
- tif6 (translation initiation factor-like ribosome biogenesis protein): involved in, IEA
- tif5 (translation initiation factor Tif5): involved in, ISO

Further genes annotated to more specific terms (18):
- rpl2501 (60S ribosomal protein uL23)
- rix7 (AAA family ATPase Rix7)
- SPOM_SPAC1B9.03C (ribosome biogenesis protein)
- rsa1
- SPOM_SPAC3F10.16C (HSR1-like GTP-binding protein)
- rpl2502 (60S ribosomal protein uL23)
- rsa3
- rpf1 (Brix domain-containing protein Rpf1)
- rpl1201 (60S ribosomal protein uL11)
- rrb1 (WD repeat-containing protein Rrb1)
- mrd1 (RNA-binding protein Mrd1)
- rpl1202 (60S ribosomal protein uL11)
- SPOM_SPBC17A3.06 (phosphoprotein phosphatase)
- hpm1 (ribosome methytransferase Hpm1)
- acl4 (protein acl4)
- sqt1 (ribosome biogenesis protein Sqt1)
- mrt4
- esf2 (U3 snoRNP-associated protein Esf2)

GO term: cytosolic ribosome assembly
The aggregation, arrangement and bonding together of the large and small ribosomal subunits into a functional cytosolic ribosome. Distinct stages of this process take place first in the nucleolus, then in the nucleus and finally in the cytosol.
Identifier: GO:0042256
Synonyms: mature ribosome assembly
Parent terms: is a ribosome assembly
Child terms with annotated genes: cytosolic large ribosomal subunit assembly (16); cytosolic small ribosomal subunit assembly (2)
